CTCF (CCCTC-binding factor) (part 2 of 18)
Homo sapiens, GTRD 20.06

Method: at least one ChIP-seq meta-cluster of the factor in the promoter, -1000 to +100 bp from the transcription start site

Bound genes, continued:
AC087477.4, AC087477.5, AC087481.3, AC087500.2, AC087501.1, AC087501.2, AC087501.3, AC087501.4, AC087516.1, AC087518.1, AC087521.1, AC087521.3, AC087565.1, AC087565.2, AC087588.2, AC087623.1, AC087623.2, AC087623.3, AC087627.1, AC087633.1, AC087664.1, AC087672.1, AC087683.2, AC087741.1, AC087742.1,
AC087749.2, AC087752.3, AC087752.4, AC087854.1, AC087863.2, AC087885.1, AC087893.2, AC087894.2, AC087897.2, AC089984.1, AC089987.2, AC089999.1, AC089999.2, AC090023.2, AC090099.1, AC090115.1, AC090116.1, AC090150.2, AC090155.1, AC090164.2, AC090164.3, AC090181.2, AC090186.1, AC090193.1, AC090198.1,
AC090206.1, AC090213.1, AC090220.1, AC090229.1, AC090246.1, AC090260.1, AC090286.1, AC090340.1, AC090358.1, AC090360.1, AC090377.1, AC090398.1, AC090409.1, AC090409.2, AC090415.2, AC090425.3, AC090457.1, AC090503.1, AC090503.2, AC090506.1, AC090510.2, AC090510.3, AC090515.5, AC090517.2, AC090527.3,
AC090539.1, AC090559.2, AC090578.2, AC090587.2, AC090589.2, AC090589.3, AC090607.4, AC090607.5, AC090617.1, AC090617.2, AC090617.3, AC090618.1, AC090630.1, AC090679.2, AC090680.1, AC090692.1, AC090696.1, AC090753.1, AC090772.2, AC090774.2, AC090791.1, AC090802.1, AC090826.2, AC090844.2, AC090907.1,
AC090912.1, AC090912.3, AC090922.1, AC090948.1, AC090948.2, AC090957.1, AC090970.1, AC090970.2, AC090983.1, AC090987.1, AC090993.1, AC091027.1, AC091044.1, AC091045.1, AC091053.1, AC091053.2, AC091057.4, AC091059.1, AC091062.1, AC091078.2, AC091096.1, AC091132.2, AC091133.3, AC091152.2, AC091153.2,
AC091153.4, AC091167.5, AC091173.1, AC091179.1, AC091180.3, AC091180.4, AC091180.5, AC091182.2, AC091185.1, AC091212.1, AC091231.1, AC091271.1, AC091493.1, AC091544.2, AC091544.4, AC091544.5, AC091544.7, AC091563.1, AC091564.2, AC091564.3, AC091564.5, AC091564.6, AC091588.1, AC091588.2, AC091685.1,
AC091705.1, AC091729.2, AC091730.1, AC091736.1, AC091769.2, AC091814.1, AC091820.2, AC091849.2, AC091885.2, AC091887.1, AC091891.1, AC091917.1, AC091917.3, AC091946.2, AC091951.2, AC091962.1, AC091965.1, AC091965.4, AC091979.1, AC091979.2, AC091987.1, AC092059.1, AC092067.1, AC092068.1, AC092068.2,
AC092068.3, AC092069.1, AC092070.3, AC092070.4, AC092078.1, AC092112.1, AC092117.1, AC092118.2, AC092119.2, AC092119.3, AC092120.1, AC092127.1, AC092130.1, AC092132.1, AC092138.1, AC092138.2, AC092139.1, AC092140.1, AC092140.2, AC092142.2, AC092143.2, AC092155.1, AC092159.3, AC092162.2, AC092168.1,
AC092168.2, AC092171.2, AC092171.4, AC092265.1, AC092279.1, AC092295.1, AC092332.1, AC092337.1, AC092338.1, AC092354.1, AC092354.2, AC092376.1, AC092422.1, AC092431.1, AC092435.3, AC092436.3, AC092447.4, AC092468.1, AC092484.1, AC092490.2, AC092535.4, AC092542.1, AC092574.1, AC092574.2, AC092590.1,
AC092608.1, AC092611.3, AC092620.2, AC092634.4, AC092652.2, AC092653.1, AC092667.1, AC092673.1, AC092675.1, AC092675.2, AC092681.3, AC092687.1, AC092687.2, AC092687.3, AC092718.4, AC092718.5, AC092720.1, AC092725.1, AC092745.1, AC092746.1, AC092747.1, AC092755.1, AC092756.1, AC092757.2, AC092757.3,
AC092794.1, AC092800.1, AC092802.2, AC092803.1, AC092807.1, AC092807.2, AC092807.3, AC092810.3, AC092811.1, AC092828.1, AC092839.2, AC092849.2, AC092868.2, AC092902.2, AC092920.1, AC092924.1, AC092941.1, AC092941.2, AC092944.1, AC092953.2, AC092958.2, AC092966.1, AC092979.1, AC092994.1, AC093010.2,
AC093010.3, AC093025.1, AC093072.1, AC093074.1, AC093083.1, AC093152.1, AC093157.2, AC093227.1, AC093248.1, AC093249.2, AC093281.2, AC093292.1, AC093334.1, AC093382.1, AC093423.2, AC093424.1, AC093458.1, AC093459.1, AC093484.2, AC093484.4, AC093496.1, AC093503.1, AC093503.2, AC093510.2, AC093512.1,
AC093523.1, AC093536.2, AC093585.1, AC093591.2, AC093607.1, AC093620.1, AC093627.1, AC093627.3, AC093627.7, AC093639.1, AC093642.1, AC093677.2, AC093689.1, AC093702.1, AC093726.1, AC093726.2, AC093732.1, AC093732.2, AC093734.1, AC093752.3, AC093766.1, AC093788.1, AC093799.1, AC093802.2, AC093833.1,
AC093843.1, AC093864.1, AC093865.1, AC093871.1, AC093904.1, AC093904.4, AC093911.1, AC094105.1, AC095032.2, AC095057.2, AC095059.1, AC096536.2, AC096540.1, AC096543.1, AC096558.2, AC096559.1, AC096564.2, AC096577.1, AC096586.1, AC096588.1, AC096631.1, AC096639.1, AC096642.1, AC096649.1, AC096666.1,
AC096669.1, AC096711.2, AC096721.1, AC096736.1, AC096736.2, AC096745.2, AC096759.2, AC096920.1, AC096921.2, AC096992.2, AC096996.2, AC097065.2, AC097103.1, AC097173.2, AC097347.1, AC097358.2, AC097359.3, AC097372.1, AC097372.2, AC097375.1, AC097381.3, AC097451.1, AC097461.1, AC097468.3, AC097478.2,
AC097478.3, AC097480.1, AC097501.1, AC097504.2, AC097518.1, AC097532.2, AC097534.1, AC097639.1, AC097641.2, AC097658.2, AC097713.1, AC097724.1, AC098484.2, AC098587.1, AC098614.1, AC098649.1, AC098657.2, AC098798.1, AC098828.2, AC098850.2, AC098859.2, AC098934.4, AC099063.1, AC099066.1, AC099314.1,
AC099329.1, AC099343.2, AC099344.2, AC099398.1, AC099482.1, AC099508.1, AC099509.2, AC099524.1, AC099541.1, AC099542.1, AC099542.2, AC099550.1, AC099552.3, AC099567.1, AC099676.1, AC099677.4, AC099681.2, AC099684.3, AC099687.1, AC099753.1, AC099786.1, AC099786.3, AC099788.1, AC099811.5, AC100768.1,
AC100774.1, AC100775.1, AC100778.1, AC100778.2, AC100778.3, AC100781.1, AC100786.2, AC100788.1, AC100791.1, AC100791.2, AC100791.3, AC100793.2, AC100797.1, AC100801.1, AC100803.3, AC100810.3, AC100814.1, AC100821.2, AC100823.1, AC100827.3, AC100827.4, AC100830.2, AC100832.2, AC100835.1, AC100836.1,
AC100839.2, AC100844.1, AC100847.1, AC100861.2, AC100863.1, AC100871.2, AC100872.2, AC102941.1, AC102953.2, AC103563.2, AC103564.1, AC103591.3, AC103681.2, AC103691.1, AC103691.2, AC103702.1, AC103703.1, AC103719.1, AC103724.3, AC103739.1, AC103740.2, AC103769.1, AC103808.1, AC103808.5, AC103810.5,
AC103855.3, AC103858.1, AC103858.2, AC103876.1, AC103879.1, AC103925.1, AC103949.1, AC103952.1, AC103987.2, AC103993.1, AC104002.3, AC104012.1, AC104063.1, AC104066.3, AC104071.1, AC104083.1, AC104113.1, AC104116.1, AC104117.3, AC104118.1, AC104123.1, AC104129.1, AC104135.1, AC104151.1, AC104170.2,
AC104184.1, AC104187.1, AC104211.3, AC104232.2, AC104237.1, AC104260.1, AC104316.2, AC104365.3, AC104389.2, AC104389.5, AC104393.1, AC104411.1, AC104445.1, AC104457.2, AC104461.1, AC104463.1, AC104472.1, AC104506.1, AC104521.1, AC104532.2, AC104534.1, AC104564.2, AC104564.3, AC104564.4, AC104564.5,
AC104574.2, AC104623.1, AC104640.1, AC104653.2, AC104662.2, AC104664.1, AC104667.1, AC104695.4, AC104758.2, AC104758.4, AC104758.5, AC104777.1, AC104779.1, AC104794.3, AC104794.4, AC104794.5, AC104819.3, AC104823.1, AC104831.1, AC104836.1, AC104961.1, AC104964.2, AC104964.4, AC104982.2, AC104984.1,
AC104984.2, AC104984.3, AC104985.1, AC104985.2, AC105020.1, AC105020.2, AC105020.5, AC105020.6, AC105031.2, AC105094.1, AC105094.2, AC105105.1, AC105105.2, AC105105.3, AC105105.4, AC105137.2, AC105150.1, AC105180.1, AC105206.1, AC105219.2, AC105219.3, AC105227.1, AC105271.1, AC105275.1, AC105275.2,
AC105339.3, AC105345.1, AC105389.1, AC105393.2, AC105398.1, AC105415.1, AC105429.1, AC105935.1, AC105935.2, AC106028.2, AC106028.3, AC106028.4, AC106028.5, AC106037.2, AC106037.3, AC106052.1, AC106729.1, AC106730.1, AC106732.1, AC106738.1, AC106739.1, AC106744.1, AC106754.1, AC106782.5, AC106789.1,
AC106795.2, AC106795.3, AC106795.5, AC106798.1, AC106799.1, AC106820.3, AC106820.4, AC106821.1, AC106858.1, AC106864.1, AC106870.1, AC106871.1, AC106872.9, AC106873.1, AC106874.1, AC106875.2, AC106886.3, AC106892.1, AC106894.1, AC106895.1, AC106900.1, AC107021.1, AC107021.2, AC107072.1, AC107074.1,
AC107081.2, AC107214.2, AC107220.1, AC107241.1, AC107294.1, AC107294.3, AC107308.1, AC107373.2, AC107375.1, AC107396.1, AC107463.1, AC107884.2, AC107909.1, AC107909.2, AC107958.3, AC107973.1, AC107976.1, AC107980.1, AC107982.2, AC107993.1, AC108002.1, AC108025.1, AC108037.1, AC108058.1, AC108066.1,
AC108097.1, AC108102.1, AC108134.2, AC108134.3, AC108136.1, AC108142.1, AC108156.1, AC108448.1, AC108449.1, AC108449.2, AC108449.3, AC108463.2, AC108472.1, AC108482.1, AC108488.1, AC108517.1, AC108673.2, AC108673.3, AC108676.1, AC108681.1, AC108693.2, AC108704.1, AC108721.1, AC108727.1, AC108727.2,
AC108747.1, AC108751.4, AC108752.1, AC108863.2, AC108865.1, AC108865.2, AC108868.1, AC108868.2, AC109309.1, AC109322.1, AC109349.1, AC109439.2, AC109449.1, AC109454.2, AC109460.1, AC109462.1, AC109462.2, AC109462.3, AC109464.1, AC109464.2, AC109471.1, AC109492.1, AC109597.2, AC109809.1, AC109927.2,
AC109992.2, AC110011.1, AC110048.2, AC110058.1, AC110285.2, AC110285.4, AC110285.5, AC110285.6, AC110288.1, AC110597.3, AC110603.1, AC110716.1, AC110751.1, AC110760.1, AC110767.1, AC110769.1, AC110769.2, AC110800.1, AC110921.1, AC111149.1, AC111149.2, AC111152.2, AC111170.1, AC111170.2, AC111182.1,
AC111198.1, AC112176.1, AC112187.3, AC112219.1, AC112219.2, AC112220.2, AC112220.3, AC112236.2, AC112484.1, AC112493.1, AC112495.1, AC112503.1, AC112503.2, AC112693.3, AC112721.1, AC112721.2, AC112907.1, AC112907.3, AC113133.1, AC113139.1, AC113143.1, AC113146.1, AC113189.1, AC113189.3, AC113192.1,
AC113192.3, AC113194.1, AC113346.1, AC113347.4, AC113355.1, AC113382.2, AC113391.1, AC113398.2, AC113418.1, AC113608.2, AC113615.1, AC114271.1, AC114284.1, AC114341.1, AC114401.1, AC114488.3, AC114489.1, AC114498.1, AC114501.3, AC114546.2, AC114730.1, AC114760.2, AC114763.2, AC114781.2, AC114803.1,
AC114808.1, AC114808.2, AC114814.1, AC114877.1, AC114912.1, AC114928.1, AC114939.1, AC114956.1, AC114956.3, AC115099.1, AC115102.1, AC115522.1, AC115618.1, AC116003.3, AC116021.1, AC116025.2, AC116035.1, AC116036.2, AC116158.1, AC116312.1, AC116348.3, AC116351.2, AC116366.1, AC116447.1, AC116456.1,
AC116609.2, AC116667.1, AC116903.1, AC117373.1, AC117383.1, AC117386.1, AC117386.2, AC117394.2, AC117402.1, AC117430.1, AC117460.1, AC117465.1, AC117473.1, AC117490.2, AC117498.1, AC117500.3, AC117834.1, AC117945.1, AC118553.1, AC118653.1, AC118658.1, AC118754.2, AC118755.1, AC118755.2, AC118758.3,
AC119396.1, AC119403.1, AC119424.1, AC119427.1, AC119677.1, AC119800.1, AC120024.1, AC120042.1, AC120042.2, AC120042.3, AC120053.1, AC120114.2, AC120498.10, AC120498.2, AC120498.6, AC120498.8, AC120498.9, AC121154.1, AC121320.1, AC121333.1, AC121338.1, AC121338.2, AC121493.1, AC121757.1, AC121761.2,
AC121764.1, AC122134.1, AC122138.1, AC122683.1, AC122710.1, AC122719.2, AC123595.1, AC123595.2, AC123912.1, AC123912.2, AC123912.4, AC124016.2, AC124045.1, AC124057.1, AC124066.1, AC124067.1, AC124067.2, AC124067.4, AC124276.1, AC124283.1, AC124283.3, AC124290.2, AC124301.1, AC124312.2, AC124312.3,
AC124312.4, AC124319.1, AC124784.1, AC124798.1, AC124861.1, AC124893.1, AC124944.1, AC125257.1, AC125257.2, AC125421.1, AC125421.2, AC125437.1, AC125494.1, AC125494.2, AC125494.3, AC125603.1, AC125603.3, AC125603.4, AC125611.3, AC125613.1, AC125807.2, AC126118.1, AC126121.2, AC126175.2, AC126177.2,
AC126177.3, AC126177.8, AC126323.3, AC126323.5, AC126696.1, AC126763.1, AC126773.3, AC126773.6, AC127002.2, AC127024.2, AC127024.3, AC127024.4, AC127024.6, AC127029.2, AC127459.1, AC127496.2, AC127496.3, AC127496.4, AC127496.5, AC127496.6, AC127521.1, AC127522.1, AC127526.1, AC127537.1, AC128685.1,
AC128687.2, AC128707.1, AC128709.1, AC128709.3, AC129492.2, AC129510.1, AC129807.1, AC129915.3, AC130324.1, AC130324.2, AC130324.3, AC130343.2, AC130371.1, AC130371.2, AC130404.1, AC130456.4, AC130456.5, AC130650.1, AC130710.1, AC131009.3, AC131157.1, AC131159.1, AC131159.2, AC131210.1, AC131212.1,
AC131235.3, AC131238.1, AC131254.2, AC131274.1, AC131274.4, AC131391.1, AC131902.1, AC131934.1, AC131956.1, AC131956.2, AC132217.1, AC132803.1, AC132872.1, AC132872.2, AC132872.3, AC132938.1, AC133065.1, AC133106.1, AC133480.1, AC133528.1, AC133540.1, AC133550.2, AC133550.3, AC133552.5, AC133634.1,
AC133794.1, AC133865.1, AC133919.1, AC133919.2, AC133961.1, AC134043.2, AC134312.1, AC134312.2, AC134312.3, AC134312.4, AC134312.6, AC134349.1, AC134407.1, AC134682.1, AC134772.1, AC134775.1, AC134978.1, AC134981.1, AC135012.1, AC135012.2, AC135048.2, AC135048.3, AC135050.1, AC135050.3, AC135050.4,
AC135050.5, AC135050.6, AC135166.1, AC135178.2, AC135178.4, AC135178.6, AC135279.4, AC135388.1, AC135507.1, AC135782.2, AC135782.3, AC136188.1, AC136285.2, AC136424.2, AC136475.2, AC136475.3, AC136475.4, AC136475.5, AC136475.7, AC136475.9, AC136489.1, AC136628.1, AC136628.4, AC136698.1, AC136777.1,
AC137579.2, AC137590.1, AC137590.2, AC137630.3, AC137630.4, AC137735.1, AC137834.2, AC137894.1, AC137932.3, AC137936.1, AC138028.3, AC138028.4, AC138028.5, AC138028.6, AC138058.1, AC138123.1, AC138207.1, AC138207.4, AC138230.1, AC138331.1, AC138360.1, AC138393.3, AC138466.1, AC138466.3, AC138512.1,
AC138646.1, AC138761.2, AC138761.4, AC138811.1, AC138904.3, AC138907.2, AC138932.2, AC138932.5, AC138956.2, AC139099.3, AC139100.1, AC139100.2, AC139149.1, AC139491.3, AC139493.2, AC139530.1, AC139530.3, AC139720.2, AC139792.1, AC139795.2, AC139887.1, AC139887.3, AC139887.4, AC140118.1, AC140481.2,
AC140658.2, AC140725.1, AC141002.1, AC142472.1, AC144450.1, AC144521.1, AC144831.1, AC144836.1, AC145124.1, AC145207.1, AC145207.2, AC145207.6, AC145207.7, AC145285.2, AC145285.3, AC145285.6, AC145350.4, AC145423.2, AC145423.3, AC145625.1, AC147067.1, AC147067.2, AC147651.3, AC148476.1, AC148477.2,
AC148477.4, AC211433.2, AC211476.2, AC231533.1, AC233266.2, AC233280.1, AC233701.1, AC233702.5, AC233702.7, AC233702.9, AC233728.1, AC233976.1, AC233992.1, AC233992.3, AC234775.3, AC234917.1, AC239799.1, AC239800.2, AC239802.1, AC239803.1, AC239804.1, AC239868.3, AC241644.1, AC241644.2, AC241644.3,
AC242022.1, AC242426.2, AC242426.3, AC242842.1, AC242988.1, AC243312.1, AC243547.2, AC243571.2, AC243585.2, AC243654.3, AC243773.1, AC243829.1, AC243829.2, AC243829.5, AC243830.2, AC243830.3, AC243960.1, AC243960.3, AC243965.2, AC243967.3, AC244021.2, AC244034.2, AC244090.3, AC244093.3, AC244093.4,
AC244100.2, AC244131.2, AC244197.2, AC244250.1, AC244394.2, AC244453.2, AC244502.3, AC244517.11, AC244517.12, AC244517.4, AC244517.9, AC245014.1, AC245014.3, AC245041.2, AC245052.1, AC245060.5, AC245088.2, AC245100.6, AC245140.2, AC245187.1, AC245427.1, AC245452.5, AC245519.2, AC245748.3, AC245884.1,
AC245884.10, AC245884.8, AC245884.9, AC246787.2, AC253576.2, AC254629.1, AC254633.1, ACAA1, ACAA2, ACACA, ACACB, ACAD10, ACAD11, ACAD8, ACAD9, ACADL, ACADM, ACADS, ACADSB, ACADVL, ACAN, ACAP1, ACAP2, ACAP3, ACAT1,
ACAT2, ACBD3, ACBD4, ACBD5, ACBD7, ACCS, ACCSL, ACD, ACE, ACE2, ACER1, ACER2, ACER3, ACHE, ACIN1, ACKR1, ACKR2, ACKR3, ACKR4, ACKR5, ACLY, ACMSD, ACO1, ACO2, ACOD1,
ACOT1, ACOT11, ACOT12, ACOT13, ACOT2, ACOT6, ACOT7, ACOT8, ACOT9, ACOX1, ACOX2, ACOX3, ACOXL, ACOXL-AS1, ACP1, ACP2, ACP3, ACP4, ACP5, ACP6, ACP7, ACR, ACRBP, ACRV1, ACSBG1,
ACSBG2, ACSF2, ACSF3, ACSL1, ACSL3, ACSL4, ACSL5, ACSL6, ACSL6-AS1, ACSM1, ACSM3, ACSM5, ACSM6, ACSS1, ACSS2, ACSS3, ACTA1, ACTA2, ACTA2-AS1, ACTB, ACTBL2, ACTBP14, ACTC1, ACTE1P, ACTG1,
ACTG1P12, ACTG1P14, ACTG1P22, ACTG1P23, ACTG1P25, ACTG2, ACTL10, ACTL6A, ACTL6B, ACTL7A, ACTL7B, ACTL8, ACTL9, ACTMAP, ACTN1, ACTN1-DT, ACTN2, ACTN3, ACTN4, ACTN4P1, ACTR10, ACTR1A, ACTR1B, ACTR2, ACTR3,
ACTR3-AS1, ACTR3B, ACTR3BP2, ACTR3C, ACTR3P2, ACTR5, ACTR6, ACTR8, ACTRT2, ACTRT3, ACVR1, ACVR1B, ACVR1C, ACVR2A, ACVR2B, ACVR2B-AS1, ACVRL1, ACY1, ACY3, ACYP1, ACYP2, AD000671.3, ADA, ADA2, ADAD1,
ADAD1P2, ADAD2, ADAD2-AS1, ADAM10, ADAM11, ADAM12, ADAM15, ADAM17, ADAM18, ADAM19, ADAM1B, ADAM2, ADAM20P1, ADAM21P1, ADAM22, ADAM23, ADAM24P, ADAM28, ADAM29, ADAM30, ADAM32, ADAM33, ADAM3A, ADAM3B, ADAM5,
ADAM6, ADAM7, ADAM7-AS2, ADAM8, ADAM9, ADAMDEC1, ADAMTS1, ADAMTS10, ADAMTS12, ADAMTS13, ADAMTS14, ADAMTS15, ADAMTS16, ADAMTS16-AS1, ADAMTS16-DT, ADAMTS17, ADAMTS18, ADAMTS19, ADAMTS2, ADAMTS20, ADAMTS3, ADAMTS4, ADAMTS5, ADAMTS6, ADAMTS7,
ADAMTS7P1, ADAMTS7P3, ADAMTS7P4, ADAMTS8, ADAMTS9, ADAMTS9-AS1, ADAMTS9-AS2, ADAMTSL1, ADAMTSL2, ADAMTSL3, ADAMTSL4, ADAMTSL4-AS2, ADAMTSL5, ADAP1, ADAP2, ADAR, ADARB1, ADARB2, ADARB2-AS1, ADAT1, ADAT2, ADAT3, ADCK1, ADCK2, ADCK5,
ADCY1, ADCY10, ADCY10P1, ADCY2, ADCY3, ADCY4, ADCY5, ADCY6, ADCY6-DT, ADCY7, ADCY8, ADCY9, ADCYAP1, ADCYAP1R1, ADD1, ADD2, ADD3, ADD3-AS1, ADGB, ADGB-DT, ADGRA1, ADGRA2, ADGRA3, ADGRA3P1, ADGRB1,
ADGRB2, ADGRB3, ADGRD1, ADGRD2, ADGRE1, ADGRE2, ADGRE3, ADGRE5, ADGRF1, ADGRF3, ADGRF4, ADGRF5, ADGRF5P1, ADGRG1, ADGRG2, ADGRG3, ADGRG4, ADGRG5, ADGRG6, ADGRG7, ADGRL1, ADGRL1-AS1, ADGRL2, ADGRL3, ADGRL4,
ADGRV1, ADH1B, ADH4, ADH5, ADH5P2, ADH5P3, ADH5P5, ADH6, ADH7, ADHFE1, ADI1, ADI1P3, ADIG, ADIPOQ, ADIPOQ-AS1, ADIPOR1, ADIPOR2, ADIRF, ADISSP, ADK, ADM, ADM2, ADM5, ADNP, ADNP-AS1,
ADNP2, ADO, ADORA1, ADORA2A, ADORA2A-AS1, ADORA2B, ADORA3, ADPGK, ADPGK-AS1, ADPRH, ADPRHL1, ADPRM, ADPRS, ADRA1A, ADRA1B, ADRA1D, ADRA2A, ADRA2B, ADRA2C, ADRB1, ADRB2, ADRB3, ADRM1, ADSL, ADSS1,
ADSS2, ADTRP, AEBP1, AEBP2, AEN, AF001548.2, AF001550.1, AF015720.1, AF038458.2, AF064858.3, AF064860.2, AF067845.1, AF067845.4, AF067845.5, AF106564.1, AF107885.2, AF111167.1, AF111169.1, AF111169.2, AF111169.3, AF121898.1, AF124730.1, AF127577.1, AF127936.1, AF129075.1,
AF129075.2, AF129408.1, AF131215.2, AF131215.4, AF131215.6, AF131216.4, AF181450.1, AF186192.1, AF186192.3, AF212831.1, AF213884.3, AF230666.1, AF233439.2, AF235103.1, AF240627.1, AF241725.1, AF241728.1, AF274854.1, AF279873.3, AFAP1, AFAP1L1, AFAP1L2, AFDN, AFF1, AFF2,
AFF3, AFF4, AFF4-DT, AFG1L, AFG2A, AFG2B, AFG3L1P, AFG3L2, AFM, AFMID, AFP, AFTPH, AGA, AGAP1, AGAP1-IT1, AGAP11, AGAP12P, AGAP2, AGAP2-AS1, AGAP3, AGAP5, AGAP6, AGBL1, AGBL2, AGBL3,
AGBL4, AGBL4-AS1, AGBL5, AGBL5-AS1, AGER, AGFG1, AGFG2, AGGF1, AGGF1P6, AGGF1P7, AGGF1P8, AGGF1P9, AGK, AGK-DT, AGKP2, AGL, AGMAT, AGMO, AGO1, AGO2, AGO3, AGO4, AGPAT1, AGPAT2, AGPAT3,
AGPAT4, AGPAT4-IT1, AGPAT5, AGPAT5P1, AGPS, AGPS-DT, AGR2, AGRN, AGT, AGTPBP1, AGTR1, AGTRAP, AGXT, AGXT2, AHCTF1, AHCY, AHCYL1, AHCYL2, AHCYP2, AHCYP4, AHCYP5, AHCYP7, AHDC1, AHI1, AHI1-DT,
AHNAK, AHNAK2, AHR, AHRR, AHSA1, AHSA2P, AHSG, AHSP, AICDA, AIDA, AIDAP2, AIF1, AIF1L, AIFM1, AIFM2, AIFM3, AIG1, AIG1P1, AIM2, AIMP1, AIMP2, AIP, AIPL1, AIRE, AIRIM,
AJ003147.1, AJ003147.2, AJ009632.1, AJ009632.2, AJ011931.1, AJ239328.1, AJAP1, AJM1, AJUBA, AK1, AK2, AK3, AK3P3, AK3P4, AK3P7, AK4, AK4P5, AK5, AK6, AK6P1, AK7, AK8, AK9, AKAIN1, AKAP1,
AKAP1-DT, AKAP10, AKAP11, AKAP12, AKAP13, AKAP14, AKAP17A, AKAP19, AKAP2, AKAP3, AKAP5, AKAP6, AKAP7, AKAP8, AKAP8L, AKAP9, AKIP1, AKIRIN1, AKIRIN1P1, AKIRIN2, AKNA, AKNAD1, AKR1A1, AKR1B1, AKR1B10,
AKR1B10P2, AKR1B15, AKR1B1P1, AKR1C1, AKR1C2, AKR1C3, AKR1C4, AKR1C7P, AKR1C8, AKR1D1, AKR1E2, AKR7A2, AKR7A3, AKR7L, AKT1, AKT1S1, AKT2, AKT3, AKTIP, AL008582.1, AL008626.1, AL008628.1, AL008635.1, AL008638.1, AL008638.5,
AL008638.6, AL008718.2, AL008719.1, AL008721.2, AL008723.1, AL008723.2, AL008726.1, AL008733.1, AL009181.1, AL020994.1, AL020994.3, AL020996.1, AL020996.3, AL020997.2, AL021026.1, AL021153.1, AL021391.1, AL021393.1, AL021408.1, AL021578.1, AL021707.1, AL021707.3, AL021707.4, AL021707.5, AL021707.7,
AL021707.8, AL021807.1, AL021878.2, AL021920.1, AL021937.4, AL022067.1, AL022157.1, AL022310.1, AL022313.2, AL022313.4, AL022315.1, AL022318.1, AL022322.2, AL022323.2, AL022323.4, AL022328.1, AL022328.3, AL022334.2, AL022341.2, AL022396.1, AL022724.2, AL023284.4, AL023581.1, AL023581.2, AL023584.2,
AL023693.1, AL023803.2, AL023803.3, AL023806.1, AL023806.2, AL023881.1, AL024474.2, AL031056.1, AL031056.2, AL031123.2, AL031186.1, AL031274.1, AL031275.1, AL031281.2, AL031289.1, AL031428.1, AL031429.2, AL031432.1, AL031432.3, AL031584.3, AL031587.2, AL031587.4, AL031593.1, AL031595.2, AL031598.1,
AL031600.2, AL031600.3, AL031651.1, AL031651.2, AL031663.3, AL031665.2, AL031666.3, AL031668.1, AL031673.1, AL031674.1, AL031687.1, AL031705.1, AL031709.1, AL031710.2, AL031714.1, AL031716.1, AL031717.1, AL031722.1, AL031733.2, AL031767.1, AL031768.1, AL031772.1, AL031773.1, AL031775.1, AL031775.2,
AL031848.1, AL031848.2, AL031985.3, AL032821.1, AL033381.1, AL033381.2, AL033384.1, AL033384.2, AL033504.1, AL033528.2, AL033539.1, AL033543.1, AL034349.1, AL034374.1, AL034376.2, AL034428.1, AL034546.1, AL034548.1, AL034550.1, AL035045.1, AL035071.2, AL035078.3, AL035250.2, AL035252.3, AL035404.2,
AL035415.1, AL035416.1, AL035420.1, AL035420.3, AL035425.2, AL035425.3, AL035427.1, AL035458.2, AL035541.1, AL035658.1, AL035701.1, AL049536.1, AL049539.1, AL049541.1, AL049541.2, AL049552.1, AL049555.1, AL049569.1, AL049594.1, AL049597.2, AL049612.1, AL049629.1, AL049646.1, AL049648.1, AL049651.2,
AL049747.1, AL049748.1, AL049775.2, AL049775.3, AL049780.2, AL049794.2, AL049796.1, AL049812.2, AL049833.2, AL049835.1, AL049836.1, AL049840.4, AL049840.6, AL049869.2, AL049870.3, AL049871.1, AL049874.3, AL050320.1, AL050327.1, AL050331.2, AL050338.1, AL050343.2, AL050343.3, AL050344.1, AL050403.2,
AL050404.1, AL078581.2, AL078581.3, AL078581.4, AL078587.1, AL078590.1, AL078605.1, AL078612.1, AL079304.1, AL079307.2, AL079343.1, AL080251.1, AL080276.2, AL080284.1, AL080313.1, AL080317.1, AL096677.2, AL096701.3, AL096803.4, AL096814.1, AL096828.1, AL096828.2, AL096828.3, AL096869.3, AL109610.1,
AL109614.1, AL109659.2, AL109741.3, AL109811.1, AL109811.4, AL109837.2, AL109838.1, AL109914.1, AL109930.1, AL109933.1, AL109935.1, AL109936.2, AL109945.1, AL109954.1, AL109976.1, AL110115.2, AL110503.1, AL110504.1, AL110505.1, AL117328.2, AL117332.1, AL117335.1, AL117341.1, AL117348.1, AL117378.2,
AL117379.1, AL118508.2, AL118522.1, AL118558.3, AL121578.3, AL121580.1, AL121583.1, AL121612.1, AL121652.1, AL121672.1, AL121672.3, AL121748.1, AL121757.2, AL121757.3, AL121759.1, AL121759.2, AL121760.1, AL121761.1, AL121768.1, AL121772.3, AL121781.1, AL121790.2, AL121809.2, AL121820.2, AL121823.1,
AL121829.2, AL121839.2, AL121845.4, AL121852.1, AL121885.3, AL121890.3, AL121892.1, AL121894.2, AL121904.1, AL121906.1, AL121910.1, AL121928.1, AL121944.1, AL121970.1, AL121985.1, AL121987.1, AL121988.1, AL121989.1, AL121992.2, AL121999.1, AL122008.1, AL122010.1, AL122023.1, AL122035.1, AL122035.2,
AL122125.1, AL132640.3, AL132642.1, AL132655.2, AL132655.3, AL132656.3, AL132711.1, AL132712.1, AL132796.1, AL132801.1, AL132819.1, AL132821.1, AL132855.1, AL132857.1, AL132875.2, AL133163.2, AL133167.1, AL133215.1, AL133215.3, AL133216.1, AL133230.1, AL133232.1, AL133240.1, AL133243.1, AL133243.3,
AL133245.1, AL133255.1, AL133260.2, AL133268.2, AL133268.3, AL133279.2, AL133279.3, AL133297.1, AL133299.1, AL133304.1, AL133304.2, AL133304.3, AL133320.2, AL133330.1, AL133342.1, AL133343.1, AL133346.1, AL133353.1, AL133355.1, AL133368.2, AL133370.1, AL133372.2, AL133387.1, AL133387.2, AL133396.2,
AL133406.3, AL133410.1, AL133419.1, AL133445.2, AL133453.1, AL133457.1, AL133467.2, AL133467.4, AL133481.1, AL133481.3, AL133492.1, AL133499.1, AL133520.1, AL133551.1, AL133553.1, AL135746.1, AL135787.1, AL135818.1, AL135818.2, AL135902.2, AL135905.1, AL135910.1, AL135924.2, AL135934.1, AL135936.1,
AL135937.1, AL135960.1, AL136038.2, AL136090.1, AL136115.1, AL136115.2, AL136131.2, AL136131.3, AL136141.1, AL136164.4, AL136172.1, AL136181.1, AL136298.1, AL136301.1, AL136304.1, AL136307.1, AL136309.4, AL136322.1, AL136361.1, AL136368.1, AL136369.2, AL136376.1, AL136460.1, AL136526.1, AL136537.1,
AL136980.1, AL136982.2, AL136982.7, AL136985.2, AL136987.1, AL137001.1, AL137003.2, AL137009.1, AL137024.1, AL137026.1, AL137027.1, AL137060.3, AL137071.1, AL137076.1, AL137078.1, AL137078.2, AL137127.1, AL137141.1, AL137220.1, AL137224.1, AL137230.1, AL137244.1, AL137246.1, AL137246.2, AL137779.1,
AL137784.2, AL137796.1, AL137798.1, AL137798.2, AL137802.1, AL137802.2, AL137856.1, AL138478.1, AL138686.1, AL138689.1, AL138694.1, AL138731.1, AL138759.1, AL138760.1, AL138762.1, AL138767.1, AL138767.2, AL138787.2, AL138812.1, AL138820.1, AL138831.1, AL138831.2, AL138885.2, AL138895.1, AL138899.1,
AL138900.2, AL138916.1, AL138916.2, AL138918.1, AL138955.1, AL138957.1, AL138963.1, AL138963.4, AL138966.2, AL138995.1, AL139022.2, AL139035.1, AL139081.1, AL139099.1, AL139099.4, AL139118.1, AL139120.1, AL139123.1, AL139124.1, AL139130.1, AL139142.1, AL139161.1, AL139193.1, AL139230.1, AL139240.1,
AL139241.1, AL139246.1, AL139246.4, AL139246.5, AL139254.1, AL139286.2, AL139287.1, AL139288.1, AL139317.1, AL139317.3, AL139327.2, AL139349.1, AL139350.1, AL139383.1, AL139384.2, AL139407.1, AL139412.1, AL139420.2, AL139424.1, AL139807.1, AL157359.2, AL157371.1, AL157392.3, AL157392.4, AL157392.5,
AL157394.1, AL157396.1, AL157400.1, AL157400.4, AL157400.5, AL157414.1, AL157414.2, AL157700.1, AL157709.1, AL157762.1, AL157786.1, AL157813.1, AL157817.1, AL157832.1, AL157832.2, AL157834.1, AL157871.5, AL157871.6, AL157884.2, AL157888.1, AL157904.1, AL157932.1, AL157938.2, AL157955.1, AL158055.1,
AL158071.4, AL158071.5, AL158147.1, AL158151.2, AL158151.3, AL158152.2, AL158163.1, AL158163.2, AL158196.1, AL158207.2, AL158211.2, AL158211.3, AL158211.4, AL158801.3, AL158817.1, AL158825.2, AL158832.1, AL158834.2, AL158835.2, AL159153.1, AL159169.2, AL159169.3, AL159972.1, AL160004.1, AL160006.1,
AL160035.1, AL160153.1, AL160163.1, AL160262.1, AL160271.2, AL160286.3, AL160290.1, AL160291.1, AL160313.1, AL160313.2, AL160408.2, AL160408.3, AL160411.1, AL161421.1, AL161457.1, AL161638.1, AL161638.2, AL161640.1, AL161645.1, AL161668.1, AL161668.2, AL161668.4, AL161669.1, AL161669.3, AL161716.1,
AL161725.2, AL161729.1, AL161729.2, AL161729.3, AL161729.4, AL161734.1, AL161747.2, AL161752.1, AL161756.1, AL161757.2, AL161757.3, AL161757.5, AL161772.1, AL161785.2, AL161785.3, AL161793.1, AL161891.1, AL161896.1, AL161937.1, AL161938.1, AL162151.1, AL162171.1, AL162231.2, AL162258.2, AL162274.1,
AL162311.1, AL162311.3, AL162384.1, AL162385.2, AL162386.2, AL162390.1, AL162391.1, AL162394.1, AL162399.1, AL162400.1, AL162400.2, AL162412.1, AL162424.1, AL162426.1, AL162430.2, AL162431.1, AL162456.1, AL162464.1, AL162497.1, AL162511.1, AL162582.1, AL162591.2, AL162595.2, AL162632.3, AL162713.1,
AL162724.1, AL162726.4, AL162734.1, AL162741.1, AL163051.2, AL163953.1, AL163974.1, AL352955.1, AL352977.1, AL352977.2, AL352979.2, AL352984.1, AL353052.2, AL353150.1, AL353152.1, AL353581.1, AL353593.1, AL353597.1, AL353600.1, AL353604.1, AL353613.1, AL353614.1, AL353615.1, AL353622.2, AL353651.1
